Disease: Duodenal Ulcer
Species: Homo sapiens
Database: DisGeNET, all sources
UMLS: C0013295
Class: Disease or Syndrome

Score 0.3 or more (6):
PSCA, ABO, PLA2G4A, TGFB1, NOS2, PTGS2

Score 0.1 to 0.3 (15):
- CFTR (CF transmembrane conductance regulator)
- VEGFA (vascular endothelial growth factor A)
- ACO1 (aconitase 1)
- SLC11A2 (solute carrier family 11 member 2)
- STAT3 (signal transducer and activator of transcription 3)
- TFRC (transferrin receptor)
- IL1RN (interleukin 1 receptor antagonist)
- PLG (plasminogen)
- S100A8 (S100 calcium binding protein A8)
- LY6D (lymphocyte antigen 6 family member D)
- JRK (Jrk helix-turn-helix protein)
- LY6K (lymphocyte antigen 6 family member K)
- ARID1B (AT-rich interaction domain 1B)
- EYS (EGF-like photoreceptor maintenance factor)
- LNCOC1 (lncRNA associated with ovarian cancer 1)

Score below 0.1, mostly text-mined (81):
IL1B TNF CXCL8 GAST LTA CYP2C19 HLA-DQA1 IL1A SERPINA1 TP53 DDX53 HLA-DRB1 HSPA1A HSPA1B HSPA4 MIF MUC6 TLR4 TLR5 RBM45 ATP12A ATP4A AVP BCL2 CRK
MAPK14 DTYMK EGF EGR1 F2 FUCA2 GABPA GHRH GSTM1 GSTT1 HLA-A HLA-DPA1 HLA-DPB1 HLA-DQB1 HNMT HSPA2 HSPD1 IFNG IL2 IL6 IL10 IL18 MMP3 MMP7 MPO
MUC1 NFE2L2 P4HB SERPINE1 SERPINB2 PGC ABCB1 POU2F1 MAPK1 SELE SELL SLC22A1 ADAM17 TIMP1 TLR2 AIMP2 ALKBH1 GRAP2 ABCB6 NOD1 AHSA1 TBC1D9 RNF19A POLDIP2 FLVCR1
HSPA14 IL17D TLR9 MYDGF SLC26A6 IL27
